Organism: Homo sapiens
Source: ChEA3 tissue library, ovary
Content: genes co-expressed with the factor in samples of this tissue

Co-expressed genes (300):
RP11-651J20.1 KRT18P33 RPS7P8 TPT1P4 FGFR3P1 OR1P1 RPS15AP11 PSMC1P13 HMGB3P12 CARS1P1 IQCB2P OR6F1 REXO1L4P RP11-1060J15.5 VHLL RP11-209A2.1 RP5-1065J22.4 RPL21P40 RPL21P18 RP11-113K21.3 CTD-2522B17.8 MTHFD2P4 OR1X5P RP11-41L14.1 RPL21P123
RP11-423F24.3 DIRC1 NOL8P1 RP11-433P17.1 WBP11P1 RP11-458I7.1 ITIH6 PELI3 IDI2 BTF3L4P1 OR2BH1P MTCO2P23 RP11-90P5.1 AC006028.11 CICP22 AC068657.2 TARDBPP1 MTND1P14 RP11-444J21.2 RP11-71H17.1 HNRNPA1P3 HNRNPA1P22 KLK3 AC073135.4 RP11-329J18.4
RP11-3D23.1 RP11-950K24.2 CH17-8C20.5 VN1R83P CEP295NL OR6S1 RPL23AP2 OR7E161P SLC22A11 SLC22A16 ASIC3 PSMD12P1 YWHAEP5 RPL7L1P9 YBX1P8 TMEM179 CTD-2008P7.6 KDM1B METTL8P1 FCRLB RP11-524L6.4 DUXAP7 RPL23AP66 LHFPL1 B3GALNT1P1
RP11-486A14.1 MAGEE1 GARIN3 SALL4P7 EBAG9 RP5-966M1.4 RP11-713H12.2 PRELID3BP6 BIN2P1 LILRP1 CIMIP7 GRM1 BHLHE22 ARMC7 ADAM20P2 KRT18P41 DNAJB7 MTND4P23 SLC38A7 CLPS SLC6A6P1 USP32P3 CICP4 RP11-402P6.15 CUL1P1
BRMS1 CCDC27 FN3KRP AC005077.8 AC019097.7 KLHDC4 RP11-33O4.2 OACYLP RP11-434H6.2 FANCC GAPDHP2 RP3-347M6.1 MTHFD1L SNX18P1Y TACO1 ZNF322P1 RP11-466G12.3 RP11-460N20.7 RP11-451G4.2 ZC3H18 PITPNA CTD-3222D19.2 BOD1L2 RP11-277B15.1 MTND4P6
FREM3 HNF1B TMEM200C UBE2M CH17-431G21.1 RP11-680E19.1 POU5F1P3 BRICD5 ZNF584 SPATA31F1 FTH1P3 STX4 RP11-574M7.1 PRELID1P3 RP13-198D9.4 AC069542.1 DHRS4 MAGEA5P CLK3 EVI5L SNX18P2 CTD-2060C23.1 PRR13P3 MGAT4B CTBP2P7
LEFTY2 RP3-406A7.5 RP11-294O2.1 IGHV1OR15-2 ARHGDIA HMGB1P23 ANKHD1-EIF4EBP3 CAP1P2 RP13-824C8.2 ALKBH5 SYNE4 OGFR SPIC MAP2K3 CAND2 IL27RA FAM221B SLX1A BMP2KL CHMP4B CLIP2 SCYL1 SLC2A3P1 FKBP1B HAP1
BAIAP2 HNRNPUL2 SYVN1 PHF5A SDCBP2 OTUD5 CFL1 RP11-136I13.1 RCE1 CDSN SFTPB MMEL1 SART1 RP11-315D16.2 CATSPERH SLC9A1 RPL29P14 CYP4F12 KLC2 CSNK1D ZCCHC18 VAC14 FAM131A SCAMP4 RP11-54C4.2
EEF1A1P30 AURKB CCNHP1 PRR14 HPS6 RPL5P10 RNF220 RP11-436M15.1 CD40 SLC36A1 NUDT18 RP11-375N15.1 EMD RP11-813P10.2 MUTYH DNAJC5B SNORC CATSPER2 MYO18A ZNF57 INTS11 ATP6V0C MBD1 LMOD1 TICAM1
GRIK2 ANTXRLP1 USP6 RAG2 RP11-73M18.11 DUSP8 MEN1 FAM3A RP11-449L13.2 MPHOSPH10 NCKAP5 NOXRED1 MEI4 ARIH2P1 RP11-1223D19.2 PRKCSH H1-12P RP11-244E17.1 NPM1P29 ZNRF1 KRT18P14 RWDD4P1 SLC27A4 PRPF19 DHRS12
PDCL3P5 CHST14 GFER SIRT7 SDHAP1 ZACN NAAA RAB1B NPRL3 NCBP2AS2 CAPN1 RNASEH2C SYT7 TOR2A ZNF134 RANBP10 CEP170B SNX15 SLC2A4RG REEP4 CD244 RAC1P1 PPP1R14B MGAT5B TEX2
PDLIM7 TLE1 NUP88 TWF2 E2F4 ZNF831 TRAF7 RIPOR1 CELA2A SETD6 DPF2 SRMS FAM89B RPL7AP33 CENPT RNASE10 TUT1 ELF4 C8orf44-SGK3 UBALD2 KRT8P44 ZNF280B SFN MAST2 SRGAP2D

Transcription factor: RELA (RELA proto-oncogene, NF-kB subunit)
